Disease: achromatopsia 3
Species: Danio rerio
Database: Alliance of Genome Resources disease annotations
Description: An achromatopsia that has material basis in homozygous or compound heterozygous mutation in the CNGB3 gene on chromosome 8q2.
Identifier: DOID:0110008
Synonyms: ACHM1; ACHM 3; ACHM3; Achromatopsia (cone degeneration, hemeralopia); Achromatopsia with myopia; CNGB3-RELATED DISORDER
Parent terms: is a autosomal recessive disease; is a achromatopsia
Evidence codes: IEA electronic annotation

Associated genes (1):
- cngb3.1 (cyclic nucleotide gated channel subunit beta 3, tandem duplicate 1): implicated via orthology, IEA based on CNGB3 (Hsa), Cngb3 (Mmu)
